# abnormal somatic motor system morphology

Organism: Mus musculus
Source: Mouse Genome Informatics, Mammalian Phenotype annotations of single-gene genotypes

any structural anomaly of the neural tissue involved in the transmission of motor signals

Genes whose perturbation gives this phenotype (3):
- Hoxa3 (homeobox A3): Hoxa3<tm3Mrc>/Hoxa3<tm3Mrc> PMID:12954718
- Met (met proto-oncogene, receptor tyrosine kinase): Met<tm1Kln>/Met<tm1Kln> PMID:11430831; Met<tm2Kln>/Met<tm2Kln> PMID:11430831
- Mapk10 (mitogen-activated protein kinase 10): Mapk10<tm1Flv>/Mapk10<tm1Flv> PMID:15528206

Further genes annotated to more specific terms (93):
- Prkcq (protein kinase C, theta)
- Scn8a (sodium channel, voltage-gated, type VIII, alpha)
- Lamb2 (laminin, beta 2)
- Colq (collagen like tail subunit of asymmetric acetylcholinesterase)
- Madd (MAP-kinase activating death domain)
- Vapb (vesicle-associated membrane protein, associated protein B and C)
- Pcdha9 (protocadherin alpha 9)
- nmf67
- Dctn1 (dynactin 1)
- Gphn (gephyrin)
- Dmd (dystrophin, muscular dystrophy)
- Mmp3 (matrix metallopeptidase 3)
- Scyl1 (SCY1-like 1 (S. cerevisiae))
- Chrna1 (cholinergic receptor nicotinic alpha 1 subunit)
- Agrn (agrin)
- Basp1 (brain abundant, membrane attached signal protein 1)
- Skor2 (SKI family transcriptional corepressor 2)
- Ighmbp2 (immunoglobulin mu DNA binding protein 2)
- Syne1 (spectrin repeat containing, nuclear envelope 1)
- Chrng (cholinergic receptor, nicotinic, gamma polypeptide)
- Egr2 (early growth response 2)
- Afg3l2 (AFG3-like AAA ATPase 2)
- Rnd3 (Rho family GTPase 3)
- Gdap1 (ganglioside-induced differentiation-associated-protein 1)
- Mdga2 (MAM domain containing glycosylphosphatidylinositol anchor 2)
- Mapt (microtubule-associated protein tau)
- Rapsn (receptor-associated protein of the synapse)
- Slc18a3 (solute carrier family 18 (vesicular monoamine), member 3)
- Lgals1 (lectin, galactose binding, soluble 1)
- Fbxo45 (F-box protein 45)
- Stac3 (SH3 and cysteine rich domain 3)
- Hspg2 (perlecan (heparan sulfate proteoglycan 2))
- Cacnb4 (calcium channel, voltage-dependent, beta 4 subunit)
- Kalrn (kalirin, RhoGEF kinase)
- Plaa (phospholipase A2, activating protein)
- Fgfbp1 (fibroblast growth factor binding protein 1)
- Nemf (nuclear export mediator factor)
- Tmem106b (transmembrane protein 106B)
- Nrg1 (neuregulin 1)
- Ky (kyphoscoliosis peptidase)
- Pex10 (peroxisomal biogenesis factor 10)
- Fus (fused in sarcoma)
- Dst (dystonin)
- Dag1 (dystroglycan 1)
- Slc16a3 (solute carrier family 16 (monocarboxylic acid transporters), member 3)
- Dok7 (docking protein 7)
- Utrn (utrophin)
- Usp14 (ubiquitin specific peptidase 14)
- Chat (choline O-acetyltransferase)
- Chrnb1 (cholinergic receptor nicotinic beta 1 subunit)
- Ecel1 (endothelin converting enzyme-like 1)
- Lrp4 (low density lipoprotein receptor-related protein 4)
- Musk (muscle, skeletal, receptor tyrosine kinase)
- Chchd10 (coiled-coil-helix-coiled-coil-helix domain containing 10)
- Rer1 (retention in endoplasmic reticulum sorting receptor 1)
- Chrne (cholinergic receptor, nicotinic, epsilon polypeptide)
- Borcs5 (BLOC-1 related complex subunit 5)
- Smn1 (survival motor neuron 1)
- Matr3 (matrin 3)
- Gars1 (glycyl-tRNA synthetase 1)
- Dtna (dystrobrevin alpha)
- Mnx1 (motor neuron and pancreas homeobox 1)
- Rab18 (RAB18, member RAS oncogene family)
- Dync1h1 (dynein cytoplasmic 1 heavy chain 1)
- Lrsam1 (leucine rich repeat and sterile alpha motif containing 1)
- Uchl1 (ubiquitin carboxy-terminal hydrolase L1)
- Ednrb (endothelin receptor type B)
- Dnm2 (dynamin 2)
- Ret (ret proto-oncogene)
- Dnajc5 (DnaJ heat shock protein family (Hsp40) member C5)
- Cacna2d2 (calcium channel, voltage-dependent, alpha 2/delta subunit 2)
- Cacng2 (calcium channel, voltage-dependent, gamma subunit 2)
- Slc25a46 (solute carrier family 25, member 46)
- Utp14b (UTP14B small subunit processome component)
- Setx (senataxin)
- Als2 (alsin Rho guanine nucleotide exchange factor)
- Cpeb4 (cytoplasmic polyadenylation element binding protein 4)
- Stmn2 (stathmin-like 2)
- Slc6a5 (solute carrier family 6 (neurotransmitter transporter, glycine), member 5)
- Snta1 (syntrophin, acidic 1)
- Tmem184b (transmembrane protein 184b)
- Mycbp2 (MYC binding protein 2, E3 ubiquitin protein ligase)
- Gas7 (growth arrest specific 7)
- Dhtkd1 (dehydrogenase E1 and transketolase domain containing 1)
- Clip3 (CAP-GLY domain containing linker protein 3)
- Nes (nestin)
- Gt(ROSA)26Sor (gene trap ROSA 26, Philippe Soriano)
- Clp1 (CLP1, cleavage and polyadenylation factor I subunit)
- Tardbp (TAR DNA binding protein)
- Eef1a2 (eukaryotic translation elongation factor 1 alpha 2)
- Atp2b1 (ATPase, Ca++ transporting, plasma membrane 1)
- Col13a1 (collagen, type XIII, alpha 1)
- Slc5a7 (solute carrier family 5 (choline transporter), member 7)

Identifier: MP:0001051
Parent terms: is a abnormal somatic nervous system morphology
Child terms with annotated genes: abnormal neuromuscular synapse morphology (93)
